axon arborization
Canis lupus familiaris, Gene Ontology annotations

The process in which the terminal anatomical structures of an axon are generated and organized into branches of specialised projections, or boutons. An axon is the long process of a neuron that conducts nerve impulses, usually away from the cell body to the terminal branches.

Identifier: GO:0140060
Parent terms: is a axonogenesis; is a neuron projection arborization
Aspect: biological process
Evidence codes: IEA electronic annotation

Genes annotated directly (1):
- SSNA1 (SS nuclear autoantigen 1): involved in, IEA
